PLAGL2 human tf ARCHS4 coexpression
Homo sapiens, Enrichr library ARCHS4 TFs Coexp

Set type: genes whose expression correlates most with the named gene across public RNA-seq samples
Resource: http://amp.pharm.mssm.edu/archs4

Genes (299):
HNRNPD, SPATA2, NLRP9, ACTL8, NUP153, HMGXB4, TCF3, TRIM28, KMT2B, TM9SF4, HIRA, KHNYN, ARHGEF2, SUPT6H, INCENP, ASXL2, ZP1, TUBB7P, RAB35, TEX261, SIN3A, NOLC1, TCL1A, GATAD2A, TUBB8P10,
ZNF710, SF1, NLRP4, BRPF1, GTPBP1, CNOT3, TENT4A, EP300, EBLN1, HNRNPL, FUS, RANBP3, EIF4G1, DIAPH1, GDF9, UBTF, GCN1, STK40, CD226, ZP4, CCAR2, TWNK, CCDC112, MYO1G, E2F4,
EPOP, SF3B2, ZNF142, UBP1, BAG6, KIFC1, MED12, NEMP1, MYBBP1A, GEMIN4, NDOR1, SF3A1, IPO4, DCAF15, RPL14, SLC7A1, CHERP, ZC3H12A, NAT10, USP7, CLASRP, CCNB3, CHD4, NCAPD2, BRD2,
PELP1, TRAPPC10, PRPF8, FOXM1, ZNF598, EHD1, SMARCD1, ZDHHC5, EZHIP, ACIN1, CNOT11, NOP9, SCAF4, MDC1, HIC2, RCC1, CSK, SREBF2, KLF16, PPRC1, TUBB8B, LARP1, CSNK1G2, RNF40, DAZAP1,
TCOF1, FAM53C, NACC1, CDC25A, REXO1, RNF44, SETD1B, H1-8, DLST, DNMT1, PIM3, SRF, URB2, SMARCC1, SART3, ZNF592, NLRP5, SRRT, SZRD1, MYBL2, ANKRD52, NFKB1, NUP188, ANKRD33B, KDM1B,
TAF4, RP11-419C5.2, PRPF19, ABHD17AP1, PHF13, SNRPA, ABTB2, SPEN, PTBP1, NFKB2, MTMR3, TACC3, SAP130, FOXK2, MAFG, CCDC97, MCM2, TICAM1, ARHGDIA, ERF, DIDO1, AL034550.1, ANP32A, GGA3, SEC16A,
ASXL1, GBF1, PPP6R1, IPO8, PABPN1L, SUPT20HL2, CHMP4B, CAD, SRCAP, WBP11, TNFRSF10B, EDC4, TTLL4, UBAP2L, ARID1A, ILF3, ZNF318, TASOR2, TRIM25, ZNF777, RFWD3, ATF4, MAML1, ESPL1, GPR39,
PCBP1, SH3BP1, MICB, ATXN1L, KMT2D, ASTL, DDX39B, PADI6, RCC2, NUP62, STK35, AMBRA1, SETD1A, RP11-723O4.6, DDX21, MKI67, CDCA5, ZNF646, TCF20, GEMIN5, POM121C, NUP210, HNRNPAB, DHX38, CCNK,
CDK12, BRPF3, TUBBP5, KDM2A, NSD2, SF3B3, TRAF3, ARB2BP, SLC38A8, SPINDOC, UPF1, MEPCE, TXLNG, PHF8, PCNA, KDM5C, USP36, TFDP1, ZAR1, ADAR, MTOR, TRAF1, TAF15, PRRC2A, BMP15,
CHTF8, MKRN6P, MIEF1, PIP5K1A, RCOR1, SMPD4, LMNB2, HASPIN, PATL1, TET3, PBX2, MAZ, PPTC7, ZP3, MKNK2, SMC1A, MED25, ZNF703, SRRM2, BRD4, PABPC4, PROSER1, U2AF2, RAVER1, CARM1,
KHSRP, PRR12, HNRNPA3, ATXN2L, PPAN-P2RY11, ACCSL, B4GALT5, CHD8, CNOT1, SNRNP200, TNIP1, FOXP4, TRRAP, HCFC1, RIN3, MAPKAPK2, ZBED2, BCOR, RRP1B, KLHL15, SSRP1, CTC-550B14.1, KPNB1, ZP2, STRN4,
PRMT2IP, CPSF7, CHAMP1, LMNB1, PRKCD, BCORL1, HNRNPUL1, SMG7, CHAF1A, IRF4, FBRS, KDM6B, HUWE1, DCLRE1B, SMCR8, SESN2, TICRR, POLR2A, NLRP13, DOT1L, ADAD1, C11orf40, BAZ2A, NOP14
